# GOBP_POSITIVE_REGULATION_OF_PROTEIN_CATABOLIC_PROCESS

Organism: Mus musculus
Source: MSigDB 2026.2.Mm, GO biological process

positive regulation of protein catabolic process

Members (229):
Abca2, Adam8, Adam9, Adra2a, Agbl4, Agtpbp1, Akt1, Amer1, Apc, Apoe, App, Asb11, Asb5, Asb9, Atg4b, Atg7, Atp5if1, Atxn3, Aurka, Axin1, Axin2, Bag2, Bag6, Bbs7, Bcap29,
Bcap31, C4bp, Cav1, Cbfa2t3, Cblb, Ccdc22, Ccdc6, Cd81, Cdc20, Cdc20b, Cdk1, Chfr, Clu, Cop1, Crebrf, Csnk1a1, Csnk1d, Csnk1e, Csnk2a1, Ctsc, Cul4a, Cul4b, Dab2, Dab2ip, Dact1,
Dcaf1, Dda1, Ddb1, Ddrgk1, Det1, Disc1, Dnajb2, Dtl, Dvl1, Ecscr, Egf, Egln2, Ezr, Faf1, Fbxl5, Fbxo11, Fbxo22, Fbxw7, Fbxw8, Fmr1, Foxo1, Fzr1, Gabarap, Gba1, Gclc,
Gga1, Gga3, Gja1, Gpc3, Gpld1, Gsk3a, Gsk3b, Hamp, Hamp2, Herpud1, Hsp90aa1, Hspa1a, Hspa1b, Hspa5, Hspbp1, Ier3, Ifng, Il1b, Il33, Itch, Kcne2, Klhl40, L3mbtl3, Laptm5, Ldlr,
Lpcat1, Lrp1, Lrrk2, Mapk15, Mapk8, Mapk9, Marchf2, Mdm2, Msn, Mtor, Mylip, Ndfip1, Ndufa13, Nedd4, Nedd4l, Neurl3, Nkd1, Nkd2, Nop53, Nrdc, Nsf, Nub1, Nupr1, Oaz1, Oaz2,
Oaz3, Osbpl7, Pabir1, Pabir2, Pacsin3, Paqr3, Pcsk9, Pias1, Plk1, Plk2, Plk3, Ppef1, Ppp2r3a, Prickle1, Prkn, Psen1, Psen2, Psmd10, Pten, Ptk2, Ptk2b, Pttg1ip, Rab7, Rack1, Rad23a,
Rbx1, Rchy1, Rdx, Rgma, Rgn, Rhbdd1, Rhbdd3, Rilp, Rnf139, Rnf180, Rnf185, Rnf40, Rnf41, Rnft1, Rnft2, Sec22b, Set, Sgsm3, Sgta, Sh3d19, Sh3rf2, Sik2, Sirt1, Sirt2, Sirt6,
Smurf1, Snf8, Snx1, Snx33, Snx9, Socs4, Socs5, Sorl1, Sox17, Sox9, Stub1, Stx5a, Sumo1, Sumo2, Sumo3, Tgfb1i1, Tiparp, Tmem259, Tmem67, Tmtc3, Tmx1, Tnf, Tnfaip3, Tnfrsf1b, Tnfsf12,
Traf7, Trem2, Trf, Trib1, Trib2, Trib3, Trim30a, Trim32, Trim67, Ube2v2, Ubqln1, Ubqln2, Ubr3, Ubxn2a, Ufl1, Usp13, Usp5, Vcp, Vgll4, Vip, Vps11, Vps28, Vps35, Wnt5a, Xbp1,
Zer1, Zfand2a, Zp3r, Zyg11b

Exact source: GO:0045732
